positive regulation of metanephric mesenchymal cell migration
Canis lupus familiaris, Gene Ontology annotations

Any process that activates or increases the frequency, rate or extent of metanephric mesenchymal cell migration.

Identifier: GO:2000591
Parent terms: is a positive regulation of cell migration; is a regulation of metanephric mesenchymal cell migration
Regulates: positively regulates metanephric mesenchymal cell migration
Child terms with annotated genes: positive regulation of metanephric mesenchymal cell migration by platelet-derived growth factor receptor-beta signaling pathway (2)
Aspect: biological process
Evidence codes: ISS sequence or structural similarity

Genes annotated directly (1):
- PDGFB (platelet derived growth factor subunit B): involved in, ISS

Further genes annotated to more specific terms (1):
PDGFRB
